# gracile fasciculus

Organism: Mus musculus
Source: Alliance of Genome Resources curated wild-type expression
Aspect: anatomical structure

Genes expressed here (1):
- Calca (calcitonin/calcitonin-related polypeptide, alpha): (TS24, immunohistochemistry) PMID:26403381; (TS27, immunohistochemistry) PMID:26403381; 3 more

Identifier: EMAPA:36780
Parent terms: is a nerve fiber tract; part of spinal cord white matter
